Organism: Homo sapiens
Source: Enrichr library InterPro Domains 2019
Set type: genes whose proteins contain a domain or belong to a family
Resource: https://www.ebi.ac.uk/interpro/

Genes (9):
DCDC1, DCDC2, DCDC2B, DCDC2C, DCLK1, DCLK2, DCX, RP1, RP1L1

Gene set: Doublecortin domain
